Organism: Homo sapiens
Source: Harmonizome dataset Pathway Commons Protein-Protein Interactions
Set type: interacting protein
Association: protein-protein associations from low-throughput or high-throughput protein-protein interaction data
Measurement: association by data aggregation

Genes (11):
APOA1, SRPK2, RAP1A, ZHX1, SRPK1, SLC27A6, BMX, TNFSF10, RFLNB, SLC25A6, LRSAM1

Gene set: TNFRSF10C
tumor necrosis factor receptor superfamily, member 10c, decoy without an intracellular domain. The protein encoded by this gene is a member of the TNF-receptor superfamily. This receptor contains an extracellular TRAIL-binding domain and a transmembrane domain, but no cytoplasmic death domain. This receptor is not capable of inducing apoptosis, and is thought to function as an antagonistic receptor that protects cells from TRAIL-induced apoptosis. This gene was found to be a p53-regulated DNA damage-inducible gene. The expression of this gene was detected in many normal tissues but not in most cancer cell lines, which may explain the specific sensitivity of cancer cells to the apoptosis-inducing activity of TRAIL. [provided by RefSeq, Jul 2008] (NCBI Entrez Gene Database, 8794)
Link: http://www.ncbi.nlm.nih.gov/gene/8794
